Organism: Homo sapiens
Source: Enrichr library huMAP
Set type: proteins that physically interact with the named protein or belong to its complex
Resource: http://proteincomplexes.org/

Genes (12):
PSMD2, PAAF1, PSMC3, PSMC2, UCHL5, PSMD7, PSMD3, PSMD4, PSMC1, PSMD13, PSMD12, PSMD14

Gene list: PSMD1
